Intestinal disease
Homo sapiens, Enrichr library Jensen DISEASES

Set type: genes associated with a disease
Resource: http://diseases.jensenlab.org/

Genes (12):
- ABLIM1 (actin binding LIM protein 1)
- GNG4 (G protein subunit gamma 4)
- NFIL3 (nuclear factor, interleukin 3 regulated)
- TACC2 (transforming acidic coiled-coil containing protein 2)
- GFRA1 (GDNF family receptor alpha 1)
- ABHD1 (abhydrolase domain containing 1)
- PLCL2 (phospholipase C like 2)
- SACS (sacsin molecular chaperone)
- CSGALNACT2 (chondroitin sulfate N-acetylgalactosaminyltransferase 2)
- NRG1 (neuregulin 1)
- SETBP1 (SET binding protein 1)
- RASGEF1A (RasGEF domain family member 1A)
